Organism: Homo sapiens
Source: Gene Ontology annotations
Aspect: cellular component
Evidence codes: IEA electronic annotation

Genes annotated directly (1):
- GRIK2 (glutamate ionotropic receptor kainate type subunit 2): is active in, IEA

GO term: mossy fiber rosette
A synapse of a mossy fiber onto the dendrite of a granule cell; each mossy fiber can have up to 50 rosettes.
Identifier: GO:0097471
Synonyms: cerebellar mossy fiber to granule cell synapse
Parent terms: is a asymmetric synapse
